Transcription factor: Zeb1 (zinc finger E-box binding homeobox 1)
Organism: Mus musculus
Source: TFLink, small- and large-scale evidence (part 2 of 4)

Targets, continued:
Hnrnpll, Epha10, Calb1, Prss36, Llgl2, Papolg, Zfp994, Trmt112, Cdk2, Twf1, Unc13b, Tlr5, Arhgap11a, Apbb1ip, Atp6ap2, Csf3r, Sdhd, Irf2, Ciart, 2010109A12Rik, Pimreg, Supt20, Pitx3, Lmnb2, Zfp2,
Akap9, Plxna1, Ndufs7, Cldn23, Eng, Mfge8, Cct3, Gls2, Rasa1, Trim32, Kctd1, Atrn, Tafa3, B4galnt3, Tbkbp1, Plppr5, Slc1a4, Pitpnc1, Slc7a8, Nrn1, Lama1, Snrnp35, Atg16l1, Magi3, Mtrr,
Asphd1, Ppp4r3a, Maged1, Nisch, Alox5, Tgfbr2, Gm10961, Tmem59l, Map3k3, Wdr72, Ctsh, Slc35g2, Naa12, H2ac1, Prrt4, Ptp4a3, Arrdc1, Pigz, Tex44, Donson, Emc1, Sox9, Tmem127, Wdr37, Veph1,
Mc5r, Ndufaf4, Kank3, Fxr2, Peak1, Ptges2, Fam171a2, Snx14, Mrpl22, Gnal, Ncan, Ckb, Tssk1b, Xrcc3, Ggt1, Otud1, Egr3, Zdhhc2, Tsen54, Cops3, Lin28a, Nmnat2, Sack1f, Ets1, Tomm20,
Lmo7, Mab21l4, Trpv3, Asxl3, Elapor2, Padi6, Fut8, Pacs1, Map9, Prkca, D16Ertd472e, Tspan18, Greb1, Cdca3, Dgkk, Nmb, Ermp1, Mapk1, Rapgef3, Uqcc6, Cybc1, Kansl3, Itpka, Vsnl1, Phactr2,
Zc2hc1a, Prpf19, Pnmt, Plcxd2, Mideas, Cd84, Myo1d, Kctd19, Il27ra, Synpo, Rab1a, Mphosph9, Trim26, Impa2, Rap1b, Itih1, Lamc2, Lama2, Scube3, Itga3, Foxq1, Rab8a, Pop7, Morf4l2, Rpsa,
Etv6, Tmem267, Rragb, Glcci1, Kctd13, Rhpn1, Esam, Usp22, Sox4, Tpst2, Polr3c, Tbc1d16, Ufsp1, Eno2, Lrrc38, Pcsk6, Xrcc2, Mrm1, Grin3b, Tmc4, Ptcd3, Cdkl5, Macroh2a1, Katna1, Cend1,
Trarg1, Defb45, Eaf2, Kcna4, Ark2c, Spsb1, Cryl1, Unc13a, Abcc12, Bscl2, Plppr2, Miox, Arhgap4, Ctxn1, Tigd2, Qrfprl, Hspd1, Stx2, Aatk, Zfp488, Samd12, Ist1, Serac1, R3hdm4, Inafm1,
Trp73, Prdm1, Camk2b, Scnn1g, Ttc21a, Actr10, Spats2l, Sf3a3, Psmb8, Mag, Gpam, Gtf2h3, Fggy, Col9a3, Dusp5, Thrap3, Elk4, Gpn3, Zhx2, Srp14, Rsph6a, Ucp2, Crocc, E030018B13Rik, Nr3c2,
Cobll1, Gpr63, Pdcl3, Sstr4, Map2k4, Arl8b, Pacsin3, Slc38a7, Tle2, Usp30, Mrpl13, Dmrt1, Clec2l, Castor2, Chrnb2, Ppp4r1, Nol4, Cracd, Otulinl, Ncs1, Arhgap27, Snx9, Hspb9, Ptgr2, Msh2,
Svip, Cxcl3, Pla2g12a, Dnajc17, Misp3, Cilp2, Pheta1, Thsd7b, Pde9a, Atad5, Angptl4, Cyb5a, Rpl34, Usp46, Polr3a, Syt9, Sh2d6, Dleu7, Nudt16, Ppm1m, Cnot11, Speg, Dcun1d5, Sinhcaf, Myo1e,
Pgbd1, Gpr4, Mcm8, Dlst, Lss, Ttc24, Itga4, Tcaf2, Helb, Rap1gap, Taok3, Nsg1, Glo1, Slc16a8, Gba2, Rarb, Yars2, Gm9837, Eif1a, Tm2d1, Eif2b5, Por, Wdr3, Ikbkg, Slc35e3,
Podn, Zbtb6, Ndufs8, Rnf208, Anxa4, Notch1, Nkpd1, Klhl3, Osbpl5, Cry2, Ostm1, Epb41l3, Luc7l, Armc6, Socs1, Kcnh6, Otud6b, Slc33a1, Nxf2, Coa8, Zfp609, Snurf, Psip1, Dhtkd1, Fkbp4,
Noxa1, Tdrd7, Slc1a1, Cspg5, Rps16, Man1c1, Cibar1, Prrt1, Cep44, Acad12, Atf7, Fndc3b, Snai3, Spin1, Zfp142, H2bc14, Or10am5, Serp2, Sppl2a, Dennd4b, Slc2a9, Emilin2, Bpifb5, Rad9b, Srpx,
Trmt44, Rae1, H3c1, S100pbp, Psma7, Eef2k, Slc6a12, Cpq, Vma12, Klhl31, Pld2, Zfp64, Map4, Foxl2, Apba2, Emd, Hcn4, Prlr, Ppp1r16b, Cotl1, Ncam2, Chpt1, Git1, Ap1s3, Tex264,
Slc20a1, Jak2, Rin3, Cep95, Cdkl3, Sh3bp5, Depdc1b, Sult2b1, Iscu, Ncapd2, Sms, Zbtb33, Mgmt, Ppp2r3a, Fhod3, Il17rb, Scrn2, Pcsk7, Bola1, Chchd6, St6galnac5, Psmd7, Ggps1, C1qtnf3, Nav2,
Sema3f, Tmem106c, Fam120a, Trim47, Smarcc1, Zfp513, Senp5, Vezt, Angel1, Mapk8ip3, Grb14, 4930447C04Rik, Nrf1, Cd9, Dusp2, Tram1, Nt5c, Lsm6, Itgbl1, Ppp1r8, Hkdc1, Akr1b1, Notch4, Daxx, Tmem9b,
Myorg, Zfp628, Hcrtr2, Tcfl5, Ly6g5c, Elovl1, Erc1, Vav3, Bmpr1a, Slc46a1, Rrm2, Etnk1, Hsf2, Acot11, Repin1, Nif3l1, Urod, Cyp4v3, Arl10, Gucy1a2, Dgkd, Trmt10c, 2610318N02Rik, Anp32e, Cspp1,
Egflam, Gdnf, Nip7, Uros, Pabpc1, Bmp10, Vmn1r212, Rexo1, Fam227a, Zmynd19, Atl1, Zbtb26, Ciao2b, Zswim7, Rcor3, Shisa9, Cep112, Irgm1, Fancg, Pccb, Adamtsl4, Pbx3, Caln1, Syt12, Upp1,
Rcvrn, Ccdc28b, Rnpepl1, Rwdd2b, Meis1, D030025P21Rik, Rhbdl2, Clca2, Rab11b, Srsf3, Siral2, Heca, Ano9, Klhl34, Gabpa, Bcl7c, Eif2s1, Fam174a, Ikbkb, Uqcrq, Btbd3, Slc60a2b, Scml4, Hs6st1, Ubr1,
Bap1, Pprc1, Lsg1, Rsl24d1, Snx4, Aspscr1, Ilrun, Ncmap, Fam221b, Spcs2, Ptprd, Txnl4a, Tnfrsf12a, Ppwd1, Rfx6, Cherp, Fbf1, Mzf1, Efcab5, Srp68, Hyal2, Oacyl, Katnbl1, Mansc4, Polh,
Rbm12, Tbata, Cemip2, Grwd1, Esrp1, Ak3, Zranb3, Dzank1, Angptl6, Manbal, Pde10a, Ano5, Hsd17b8, Rnf213, Kcnt1, Lig1, Spef1, Dnal1, Abca17, Uspl1, Ammecr1, Fgf18, Krt80, Trp53inp1, Gpr85,
Klhdc4, Gdpgp1, Pten, Klhdc3, Azin1, Scarb1, Ilk, Gm826, Tm7sf2, Ptbp3, Kcnq2, Sntg1, Cntrob, Zeb1, Gsg1l2, Mrpl58, Dbr1, Arhgef12, Arnt, Znrd2, Kcnk3, Pax9, Tm9sf3, Zfp617, Batf2,
Gm5617, Srrm4, Cabp4, Serinc3, Dennd5b, Esrrg, Rab11fip2, Rps6kb2, Galnt1, Vps37c, Fndc4, Gse1, Gm44503, Fam184a, Drd5, Nat8f4, Spry2, Slc9a3, Jsrp1, 4933427D14Rik, 9530068E07Rik, Cfap97, Cycs, Nop14, Trmt6,
Atg16l2, Atmin, Vps26c, Ackr2, Hnrnpdl, Slc68a2, Mst1, Phospho2, Rfx8, Trim56, Ptp4a2, Zc3h10, Hmox2, Meig1, Got1, Bcap31, Fam13c, Peg3, Prelp, Vgll2, Rhbdl3, Rnf111, Oxsm, Thoc3, Pfkfb4,
Kazn, Cdkn2d, Polr1has, Cfap74, Traj6, Phkb, Epha2, Wtap, Akr7a5, Slc52a3, Gpt, Zfp114, Pnma1, Mrpl38, Sh3yl1, Ccdc50, Abra, Tnfaip3, Spout1, Csk, Brms1, Cpm, Tinagl1, Ykt6, Tada3,
Lrriq1, Ctnnd1, Clu, Spink2, Snx1, Grem1, Thoc2, Nfkb1, Npm3, Ano7, Josd1, Ajuba, Ube2g2, Sptbn4, B3galt5, Dvl1, Get4, Ccser2, Vkorc1, Stam, Tbrg1, Armh3, Ifitm5, Retreg1, Aak1,
Cep164, Rint1, Skic8, Suv39h2, Spsb4, Dnase1l1, Camkmt, Osgep, Gipc1, Hace1, Pde8a, Galns, Nudt22, Ndufaf5, Ndrg4, Poglut1, Zswim6, Thap7, Pemt, Mapkap1, Brf1, Dpp4, B430218F22Rik, Dis3l, Klra1,
Itsn1, Ecm1, Srpk2, Tmem45a, Prkg1, Setdb2, Ptpra, Zcchc7, Eml3, 2310033P09Rik, 1810049J17Rik, Map3k20, Tunar, Rabepk, Syt2, Cdc20, Gm13090, Actr5, Dph2, Taf1a, Kpna6, Tmprss13, Cd55, Zcwpw1, Lactb,
Cerk, Lsm2, Zfand5, Dpep3, Tspoap1, Xkr6, Lmtk2, Clcnkb, E2f8, Npr1, Slc9a5, Ndufb8, Casp7, Setd5, Fam43b, Arvcf, Hells, Eny2, Noc2l, Cfap119, H2ac6, Shoc2, Cr2, Map7d2, Smim14,
Iba57, Ralb, Atxn2l, Id4, Ring1, Pitrm1, Baz1b, Zfp251, Fbxl14, Muc5b, Dscam, Sema6c, Ccdc162, Ccdc116, Myrf, Msantd3, Swt1, Mapk12, Ap1m1, Hes1, Ankrd39, Zfp169, Hipk2, Ryk, Bfsp1,
Zfp629, Git2, Dusp7, Vwc2l, Slc39a13, Tmed6, Rnf6, Sorbs2, Amz1, Tmem144, Gpx4, Zfp975, Nudt14, Ppm1d, Cdc42bpg, Cpsf7, Thra, Nicol1, H2bc12, Itga11, Mafk, Sacs, Dmxl1, Plppr1, Cnp,
Ido2, Ganab, Wdr70, Abtb3, Pex11b, Ca10, Zkscan8, Zdbf2, Ttc6, App, Slc6a3, Srrm3, Pom121, Flot1, Arcn1, Cngb1, Dpcd, Flt3, Pmf1, Rbm44, Sp6, Abhd18, Lacc1, Tom1, Tfrc,
Sugt1, Ntmt1, Prim2, Maneal, Zfp26, Gpr37, Uqcr11, Zfp653, Rad51c, Gtsf1, Eif2b1, Gtf2b, St3gal2, Ascl1, Psmd14, Elovl4, Edc4, Tbc1d9b, Gria4, Arhgap44, Diras2, Bcam, Sf3b3, Lonrf1, En1,
Duxf4, Lrp3, Cog2, Trpa1, Tnfaip8l1, Fam227b, Dll1, Ier2, Nsfl1c, Or2a56, Brsk2, Ubqln1, Large1, Zmym5, Gm13889, Mrpl30, Odc1, Prss57, Erbb4, Ebf2, Rchy1, Atg2a, Gal3st3, Phf8, Mroh7,
Cers2, Retreg3, Sim1, Ndufaf3, Capn1, Ints7, Drd2, Usp45, Hmga2, Ccdc122, Spats1, Slc2a4, Ube2i, Slc25a51, Epha3, Gm9925, Frrs1, Ndufa8, Snip1, Mxd1, Slc22a4, Xpr1, Polm, Nab2, Prss12,
Galnt17, Cenpn, Mlh1, 4933411G06Rik, Pms2, Cenpw, Neil3, Dhfr, Spopl, Clcc1, Ppp3cb, Syt7, Egfl7, Mrps21, Blvrb, Muc19, Carmil1, Plekhd1, Chchd5, Ints11, Zkscan16, Syne1, Gemin2, Aurkaip1, Mob4,
D3Ertd751e, Commd5, Lbx1, Zdhhc6, Dbn1, Rasl10a, Abcd1, Eif3a, Sptlc2, Rpl15, Mpdu1, Slx9, Unc13d, St6gal2, Pspc1, Oxt, Dmgdh, Ptprg, Kif5b, Rtcb, Stoml2, Aff1, Rgs11, Mras, Lhfpl3,
Gcat, Ppif, Pros1, Eef2kmt, Plekhg4, Ptges, Htr3a, Raph1, Mcmdc2, Adcy8, Kpna4, Dlg2, Zdhhc20, St6galnac2, Slc25a5, Mtss2, Gfra4, Fancd2, Rac2, Nle1, Hand1, Id3, Sdhb, Idh3a, Metap1,
Mterf4, Pcnx4, Crim1, Brd2, Vps33b, Hddc2, Rad54b, Map2k1, Wwtr1, Acat1, Tmem220, Galt, Morc1, Tmem208, Cyb5r4, Map4k4, Klf3, Smad6, Stard5, Ago1, Ube2j1, Ddx23, Senp7, Samd8, Eif4e3,
Dph5, Tmem33, Gtf3a, Ddt, Cfl1, Arhgap39, Fgf20, Fance, Anxa6, Eif3m, Tnnt2, Spem1, Fer, Spata6l, Atad2b, Gm37388, Tmsb10, Guk1, Dctd, Slit1, Tas2r41, Fry, Rpl30, Wfdc1, Med18,
Foxa1, Bahcc1, Fam117b, Golgb1, Mad2l2, Pltp, Gin1, Dennd11, Rprd2, Zbtb22, Zfp263, Ankrd60, Zswim9, Wasl, Srl, Nkiras2, Trak2, Spryd7, Kcnab1, Sox6, Ccdc28a, Galnt18, Cops6, Gpr137c, Setd2,
Enpp1, Rhoj, Ankzf1, Kat6a, Mt3, Gpx3, Gm12728, Rpl22l1, Cib1, Ift20, Tmem87b, Ptprr, Nipsnap1, Trip6, Tbc1d2, Ogfr, Myg1, Arid5a, Trir, Insig1, Tusc3, St8sia1, Noto, Efs, Rhou,
Gigyf2, Tmem39b, Osbpl8, Emc6, AW554918, Odf2, Ppm1e, Gclm, Fam98a, Spata3, Gm10717, Spaca1, Cald1, Sfi1, Stk10, C1qbp, Rpl26, Dnajc6, Sap25, Lmtk3, Nfyb, Tbc1d32, Stk31, Hnrnph1, Trappc12,
Foxl1, Dut, Ccdc117, Zfp280b, Ogg1, Krt32, AF366264, Vwc2, Btbd6, Oxnad1, Dnmt3a, Churc1, Ogfod3, Ugp2, Snu13, Crtc2, Fibp, Mfap3l, Rgs7, Lhx1, Dipk1a, Man2c1, Dok2, Slc38a2, Orc3,
Rab13, Alg6, Atp5pf, Top6bl, Clk4, Pphln1, Dhodh, Nova1, St8sia6, Gnao1, Ska3, Mrps12, Fastkd2, Slc6a11, Fam199x, Gdpd3, Irf3, Brinp1, Ncoa5, Camkk1, Zfp511, Klhl29, Tipin, Mtcl2, Spi1,
Fam171a1, Cdca4, Ttll8, Blcap, Serpinb5, Vstm4, Letm1, Rgs20, Snx17, Chd1l, Cpne6, Pdxk, Nalf1, Agbl4, Gnas, Ikzf2, Zfp940, Hdac1, Arhgap1, Prm2, Ezh1, Kif1c, Sct, Slc9a8, Stxbp5,
Tenm4, Taf10, Clip1, Pigp, Ap1s1, Unc79, Vipas39, Hapln4, Usp47, Htr2c, Anks3, Gjb6, Mrps27, Cul5, D630045J12Rik, Dhx58, Prss50, Card9, Dbi, Sil1, Rogdi, Cpne9, Far2, Adss2, Gpr149,
Ints13, Vps28, Slc24a4, Slc25a1, Cage1, Trappc1, Serpinb1c, Amd1, Spata18, Tpgs2, Slc35f6, Dlgap4, Rap2a, Mcrs1, Pym1, Trappc10, Ttc39d, Alkbh3, Rnaseh2b, Trp53bp1, Ttc28, Pgm5, C2cd5, Slc6a9, Prickle3,
Cadm3, Zbtb4, Rell1, Cdk16, Gprc5a, Wnt5b, 5730596B20Rik, Man2a1, Wfikkn2, Erp44, Nsun3, Ube2q2, Rpl23, Pdhx, Tmem60, Wnt2, Liat1, Efr3b, Epc2, Pusl1, Usp3, Atp6v1a, Nmnat1, Arhgap6, Dpp10,
Actrt3, Pfdn2, Gabrg2, Ugt1a10, Rab9b, Mcub, Dnajc9, Wdr26, Pnma2, Fgr, Tsnaxip1, Prss41, Ddah1, Cimip5, Api5, Btbd7, Greb1l, Atp6v1c1, Fam161a, 1110004F10Rik, Abcc4, Gmds, Hcfc2, Capza2, Zfp553,
Cdca2, Sergef, Paqr5, Rpp30, Gnl3l, Gabarap, Fam20a, Fgf15, Zyx, Rab32, Hcrtr1, Fbxo21, Gyg1, Add1, Sh2d3c, Siva1, Myog, Rdh10, Dph1, Fat1, Slc7a6os, Abhd8, Necap2, Krt33a, Usp34,
Gja4, Nxph1, Mrpl48, Atp6v0e2, Ap3s1, Lmf2, Hoxb3, Stau1, Snapin, Ago2, Aldh1a2, Mettl18, Ccdc34, Rcc2, Ski, Zbtb1, Lzts3, Gcc2, Eif4g2, Hnrnpk, Sprtn, Foxn4, Dstn, Dmpk, Arpc5l,
Dlg3, Vax1, Pias3, Slc12a4, Dpys, Tcea1, Fryl, Cxcl14, Adcy5, Rcl1, Fsip2, Nr4a2, Exoc2, Bank1, Hspa12b, Prorsd1, Kdm5a, Meis2, Diaph3, Cfap210, Akap10, Dicer1, Tbcel, Tgm6, Dda1,
Tram2, Zgpat, Ptgs1, Ccdc57, Tulp1, Htr6, Kcns3, Nacc1, Ccdc9b, B3gnt7, Kifc2, Vgll3, Npffr2, Dact1, Calm1, Zbtb42, Slc16a3, Tmem72, Prxl2b, Mrnip, Ap3m1, Ncaph, Lmf1, Sugct, Atxn7,
Ppp1cb, Taf13, Foxo1, Gtf3c1, Abcc9, Ecsit, Hrk, Vps18, B4galt3, Copg1, Snrnp70, D430041D05Rik, Asf1b, Chrnb4, Tanc2, Selenoi, Gpr180, Noct, Phyhipl, Ddx3x, Hsf4, Zc3h14, Lcor, Phf19, Samtor,
Uck2, Sh3bp4, Fasn, Dbndd2, Trip12, Ndufb10, Gm136, Xpo4, Mier2, Ptchd1, Nol6, Rln3, Psmd12, Rab40c, Slc37a2, Jph2, Slc25a40, Trp53rka, Taf1c, Ppm1a, Eif2ak2, Elmod2, Zfp839, Myh9, Fam133b,
Mvd, Abo, Mrpl1, Gli1, Zfp784, Nsmaf, Dnajb9, Phlpp1, Slc44a2, Chrna4, Actn3, Itga8, Traf3ip2, Clstn1, Nt5dc3, Cbx8, Thsd4, Adamts2, Ppcs, Sox5, Lrrc73, Stxbp1, Sgcb, Coro7, Mgat4b,
Exosc1, Acad11, Mipep, Lnx2, Ro60, Dcaf6, Gm43738, Prr16, Hoxc8, Ptms, Rnf10, Tfdp2, Pde4a, Tns2, Hk2, Tgm2, Synj2, Sema4g, Abca14, Epb41l4a, Eme2, Dazap2, Rarg, Dhrs7, Ttc19,
Slc6a7, Emc10, Myo3a, Supt7l, Cdc42ep2, Tph2, Mctp1, Fam81a, Stom, St13, Nek9, Ank, Llph, Mroh1, Gskip, Abl2, Ptbp1, Zscan12, Vwa1, Dcst1, Smarce1, Sdc4, Rab14, Sdk1, Vps37a,
Hgs, Gpr156, Hivep3, Rpl24, Nudt19, Dtx1, Fam76b, Pierce2, Asap2, Ube2w, Homer3, Six1, Tcf24, Sprn, Dnajc19, Cfap157, Bpifa1, Usp43, Mettl1, Igsf10, Rgs2, Cdc37, Ccndbp1, AU040320, Nup205,
Atp6v1g2, Cdh8, Rpp21, Gm20661, Tmem41b, Lgals3bp, Tgfb1, Rwdd1, Papolb, Ldhd, Prss39, Syt8, Gpr3, Fsd1l, Dab2, Taok2, Hsdl1, A330070K13Rik, Pcbp4, Vps52, Sack1e, Kiaa0895, Gpr137, Sass6, Piezo1,
Fbxw4, Pkd1, Plcd3, Dzip1l, Pak6, Il20rb, Ube4b, Rasa3, Zfp341, Tnfrsf11a, Cdca7, Wbp11, Mvb12b, Cracdl, H2-T25, Faap20, Lbr, Slc17a9, Zfp217, Rab3gap2, Prdm10, Slc1a2, Rap2c, Mcfd2, Rab11a,
Dmrt2, Uvrag, Kcnb2, Chrac1, Tln1, Aldoart2, Abca16, Gpr160, Arhgap20, Chrm3, Gne, Grin1, Ablim3, Adss1, Thumpd2, Inpp5d, Usp13, Adi1, Rusf1, Cbx2, Cyb561, Nktr, Prrg1, Traf2, Tie1,
Lrrc40, Rbm3, Gm10941, Ireb2, Zfp820, Sbf1, Mrap2, Mxd4, Lpin2, Samd14, Cltc, Lims2, Capn15, Cfl2, Pcnx3, Sec24b, Gm49486, Gsg1l, Atl2, Pou4f3, Cldn18, Scyl2, Vegfc, Hrh2, 1700001O22Rik,
Raet1e, Homer2, Cripto, Hmbox1, Penk, Gm3468, Ccdc146, Boll, Gm28036, Snrpb, B4galt5, Heyl, Asl, Rps6, Asnsd1, Msh6, Afap1, Ing3, Dkk3, Bpifb4, Ahsa1, Cops9, Grid2, Pogz, Psd3,
Snx19, Cav3, Bbs4, Gpr153, Slc29a3, Acd, Peds1, Vcf1, Rab5c, 2310057M21Rik, Fgfr3, Wdhd1, Trim9, Tdrd6, Mall, Cope, Rwdd2a, Gm20479, Ints1, Stip1, Mbd4, Tle4, Lyrm1, Plagl2, Elac1,
Cenpl, Erlec1, Zfas1, Hmgb1, Whr1, Pik3c2g, Fmod, Col8a1, Rhof, Tmem107, Klhl17, H2az1, Fut4, A930002H24Rik, Daglb, Rubcn, Pfn2, Aip, Lrrc3, Fabp3, Ripply2, Sowahb, Nars2, Mon2, Crabp1,
Ppp1r7, Deup1, Pou6f1, Kif15, Etv4, Cbx1, Nrxn1, Acsl4, Mettl28, Map3k7, Edaradd, Cops7b, Jag1, Dnajb14, Acadm, Clint1, Aida, Sfswap, Zfp354b, Hoxb9, Ccdc88a, Arhgef26, Enpp4, Ccdc69, Fzd10,
Trim24, Cstf2, Gldn, Ppp1r9a, Popdc1, Mycn, Plrg1, Pgk1, Txndc5, Slc43a1, Aifm2, Pdlim2, Zbtb5, Baiap3, Fdx2, Rps12, Ccdc15, Akip1, Immp2l, Uggt1, Myh10, Trappc3, Ptpn12, Axin2, Pofut1,
Mmp23, Syk, Cd164l2, Hscb, Gm9945, Pmvk, Tfap4, Krt33b, Cab39, Mfhas1, Cep350, Sycp1, Ttc8, Ccdc106, Mtmr12, Sema5b, Asxl1, Ophn1, Adnp, Cxcr4, Twsg1, Fgf1, Abcg8, Pole4, Eif1,
Atg5, Ptprm, Cgn, Rbm38, Acap2, Ca11, Mmaa, Tmem150c, Gdpd1, Telo2, Foxn2, Parl, H2bc9, Med13l, Zfp184, Gfer, Rcor2, Msl2, Skp2, Polrmt, Zbtb18, Htra2, Hnrnpl, Sco2, Rnf4,
Lrch3, Eif4ebp2, Tmem43, Sdf2, Snhg11, Ubr2, Cox6a1, G3bp1, Snx30, Itpk1, Rab33b, Rps2, Pgm3, Pih1d1, Cdk9, Ndufaf8, Scx, Ints3, Prm3, M6pr, Mab21l1, Hook2, Yjefn3, Psmd11, Nkiras1,
Cacna1e, Rab3il1, Uhrf2, Mt1, Cdk6, Krtcap2, Espn, Eps15l1, Il17re, Tdg, Cgas, Ly6e, Nufip1, Abcd2, Smim13, Lmbrd1, Mier1, Hccs, Srp9, Calb2, Zfp697, Nbea, Plek, Pxdc1, Zwint,
Mpst, Racgap1, Hcn3, Trpm5, Dusp12, Tsga10ip, Pnldc1, Scnn1a, Rps17, Smarca5, Nubpl, Ston1, Cox7a2l, Tbc1d5, Bend4, Dus2, Fh1, Trib1, Map2k7, Chmp7, Tor3a, Efcab14, Usf3, Dennd6a, Akap11,
Mknk1, Cdk5rap2, Rtf2, Syne3, Atp5po, Sh2b1, Tlcd2, Gata3, Pfdn4, Sp3, Tmf1, Eif3d, Nckap5, Nkx1-2, B4galt4, Appbp2, Rbm19, Lrrc8d, Eif3b, Ca4, Kmt2e, Wdsub1, Pax2, Trmt11, B4galt2,
Pptc7, Arhgap8, Wnt5a, Hic2, Rps20, B3gnt5, Phldb2, Mia, Rex1bd, Tlx2, Drc8, Sipa1, Tcf12, Trp53i13, Ap3s2, Psmc3ip, Caly, Cited1, Slc22a6, Ak5, Fzd8, Aen, Cntnap5b, Rpl13a, Medag,
Glb1l2, Trpm1, Oxa1l, Dmac2, Map10, Rtn4rl2, Camk4, Zfand2b, Dexi, Pcmtd1, Trim11, Golga3, Pot1a, H3c2, Elmod3, Pkn2, N4bp2, Coasy, Tmem40, Kcnk5, Rnf123, Zfp141, Exog, Prrc2b, Hps5,
Ubiad1, Fbxo48, Timm50, Tom1l2, Sys1, Tmem222, Ebf4, Ccdc181, Sytl2, Hpcal4, Dynlrb2, Ccer2, Snx7, Asf1a, Ubxn10, Cyp46a1, Ccdc107, Igsf8, E2f4, Rab36, Rac1, Fbxl8, Gtpbp6, Mgat4a, Mettl23,
Eprs1, Ccdc170, Dcaf5, Entpd2, Fam162a, Ndufs1, Zscan22, Adamtsl3, Dag1, Ccdc51, Cntnap3, Sephs1, Chmp6, Brix1, Abcf3, Gm9776, Metrn, Kbtbd8, Zc3h8, Naa20, Tssk2, Tedc2, Dip2b, Hsf1, Comt,
Anapc5, Hoxd9, Spata6, Gli3, Dhdh, Klhl9, Phc3, Kiss1r, Tmem143, H6pd, Mdm2, Gab2, Bag6, Cfb, Gusb, Zap70, Sufu, Ndufb2, Hnrnpm, Nudt1, Zmym4, Gdpd2, Glmn, Wnk4, Tpd52l1,
Mturn, Hspa4, Bag2, Kank4, Fastkd3, Klhl7, Map3k12, Mthfr, Dynll1, Prpf3, Bmp8a, Aoc1l2, Bace2, Rtkn2, Adgrl1, Fbxl19, Aup1, Ccdc134, Mtcp1, Zfp446, Cmtm7, Slc24a3, Fosl1, Camsap2, Ino80b,
Adgra2, Zbtb38, Flna, Pwwp3b, Txndc11, Apc, Frzb, Hars1, Rbbp6, Aasdhppt, Lrriq4, Mrps28, Aifm3, Cmtm4, Fancm, Sdr16c6, Esyt3, Adsl, Snap91, Enho, Lsamp, Thoc1, Bcl6, Trim44, Utp11,
Lin7a, Ppp1cc, Kcnk10, Bcl2l11, Gpalpp1, Spo11, Camkv, Minpp1, Apex1, Cttnbp2nl, Lrrc8e, Lrrc4b, Mcidas, Slc8b1, Mtnr1a, Scg3, Kcnip2, Plekha2, H2ac13, Pgf, Ephb1, Fam149b, Kirrel1, Cse1l, Ndufc1,
Atp2c2, Adap1, Sstr3, Carhsp1, Hnrnpul1, Gtf2a2, Kif1b, Gcfc2, Polr2j, Synpo2, Cfdp1, Tecpr1, Foxd1, Slc27a5, Irx6, Tgs1, Pet117, Acot8, Tmed5, Zeb2, P2rx7, Fam221a, Josd2, Cpeb1, Ndufs2,
Celsr1, Tmem131, Ubxn4, Cep85, Tmem183a, Dhx37, Cpsf4, Tbx10, Ttyh1, Kif7, Arhgef25, Pdpk1, Kbtbd6, Ccdc186, Idi1, Uqcrfs1, Tmcc3, Fzd1, Bambi, Ntsr1, Gabrb3, Tmem263, Isl1, Epb41, Prmt3,
Gosr2, Slc25a12, Esr1, Hmgxb3, Pfdn5, Cacnb4, Rnd3, Kat6b, Vangl1, Gad2, Sgtb, Pon2, Kif18a, Dffa, Ppa1, Ptpn18, Zbtb46, Aire, Hmgcs1, Actn2, Chac1, Pigb, Gfpt1, Ccdc167, Capn2,
Slc23a4, Kdm2b, Meiosin, Mrps33, Mllt11, Rwdd4a, Tmem221, Nr2f1, Adad1, Tyms, Nek4, Cds1, Urb2, 9130008F23Rik, Oaz1, Alx1, Rps6ka1, Bid, Ccer1, Lat2, Rora, Ap1ar, Heatr6, Rtbdn, Dnah7a,
Coro2b, Eif2b4, Fev, Siae, Ezh2, Nphp3, Strn4, Gpc2, Tab1, Msh3, Pop5, Cyp51, Ppp1r42, Pcdh12, Kyat1, Prkag2, Trim80, Tfcp2l1, Scamp5, Fgf10, Cdk7, Siah1b, Rplp1, Msantd2, Copa,
Spmip8, Rbm26, Cox6c, Napepld, Cfap251, Krt13, Cstf3, Slc17a8, Cep78, Slc45a1, Ints8, Pfkfb1, Stk26, Tle1, Tmem214, Macrod2, Naa16, Entpd1, Casp2, Sanbr, Epm2aip1, Rflnb, Slx4ip, Klc3, Kcnq3,
Dtna, Mov10l1, Tbc1d10b, Pmm2, Lrrc45, Pgap2, Mtarc1, Tktl2, Gm29609, Cdc50b, Ldb1, Dapp1, Ets2, Casp3, Elp1, Tesk2, Slc36a4, Fads2, Ahdc1, Fut2b, Xpo6, Dctn5, Sox8, Polb, Rnf11,
Lrfn1, Chchd2, Gm7995, Vwa2, Arih2, Trnp1, Ruvbl2, Shd, Chrd, Uchl1, Fkbp8, Agpat3, Ddx51, Smc3, Sestd1, Tmem203, Kcnh2, Dnajb1, Mzt2, Psmd9, Ttc21b, Aif1l, Ago4, Galnt3, Sfta2,
Epg5, Mark4, Tut4, Nup210, Cecr2, Nipa2, Mapre2, Grk2, Trmt10a, Ptpn3, Csf2ra, Wnt6, Acot7, Yeats4, Tfip11, Mycbpap, Celsr3, Them7, Gtf2ird2, Etfa, Zbtb49, Tedc1, Rnf115, Thy1, Zfp219,
Ccdc184, Gfm2, Rfx1, Stn1, Adm, Plekhg3, Dab2ip, St6galnac3, Wdr27, Clp1, Cntn2, Lrrc46, Snph, Zcchc14, Toe1, Pianp, Zfp385a, Ccdc124, Colgalt1, Cdkl1, Scoc, Rasgrp2, Slc9a7, Nr4a3, Pde7b,
Plod3, Prss47, Gpn1, Fes, Srsf10, Txndc15, Kcnq5, Farsa, Atp1a3, Krt17, Marchf10, Ubap2, Gnpda1, Entpd6, Tomm20l, Ppp4r2, Fbxo25, Zfp109, Psma4, Ly6g6c, Gjd2, Smo, Tpp2, Rad54l2, Rab5if,
Zfp574, Slc25a46, Hspb2, Nrxn2, Rerg, Vmn1r4, Akap7, Lratd1, Emc7, Dap3, Zfp536, Rsf1, Tekt2, Ankrd40cl, Taf15, Celsr2, Trim28, Nnat, Mex3d, Thoc7, Anks1, Btrc, Lamb1, Mtch2, Ash2l,
Tnip1, Sdc2, Tmem147, Golt1b, Tnfsf11, Pik3cb, Cacng7, Ccdc43, Cdk14, Gtf3c5, Ppp1ca, Parp3, Fbxo24, Golga4, Fam90a1b, Mybl2, Ppp4c, Aagab, Ahcyl1, Mybpc2, Slc25a13, Nr1h3, Tpt1, Zbtb43, Ccr9,
Stard6, Mthfsd, Rasal3, Tspan12, Spata7, Bmal1, Mtarc2, Smpd5, Map2, Tob1, Errfi1, Prss21, Perp, Ube2t, Shc1, Ppp1r15a, Ankrd10, Mapkapk5, Slc35f5, Fdft1, Tmprss12, Stk38, Foxo6, Mkks, Nubp1,
Rps19bp1, Ncoa7, Wdr77, Scrn1, Cdh1, Ankmy2, Grin2a, Ino80c, Lnpk, Spg21, Rxrb, Asb7, Sgms1, Uggt2, Abhd4, Synpr, Optn, 4930507D05Rik, Adipor2, Tyro3, Bicdl1, Zscan29, Ube2k, Zbtb11, Ubqln2,
Ap1g1, Pip5k1b, Cpeb2, Mon1a, Cnnm2, Cd46, Cdc42se1, Cant1, Acox1, Grpel2, Hnrnpa1, Edil3, Adrb2, Zfp688, Gulp1, Klf13, Zfp598, Ttc9b, Rrbp1, Taf9, Diablo, Max, Fem1a, Mtrex, Inpp5e,
Cttn, Cacnb2, Cbarp, Niban1, Gadd45g, Npnt, Ercc2, Ap2s1, Bhlhe41, Dsg2, Plpp7, Hdgf, Nol10, Tjp2, Tppp3, Gphr, Huwe1, Rbsn, Idh3g, Cd81, Nmd3, Bcorl1, Mgat2, Ift38, Nck1,
Rims4, Tmem86b, Svs3a, Stim2, Atp2b4, Cpne8, Egr1, Tmbim4, Sigirr, Cxadr, Selenow, Sgms2, Kcnh1, Fam3c, Spg11, Aqp5, Itch, Dera, Mrps25, Elfn1, Eif3g, Mpped1, Ccdc9, Cdc42ep4, Klrk1,
Ephb3, Mapre3, Mttp, Zfp954, Eif2s3x, Gtf2h2, Pam, H2ac20, Napg, Ube2j2, Sh3bgrl3, Lemd3, Cnksr3, Cgnl1, Pou3f2, Insc, Sgce, Syncrip, Il2, Gm10308, Elmod1, Coq6, Arhgef40, Wbp4, Dock7,
Alg5, Matr3, Keap1, Kcnab2, Zmym6, Megf9, Gcnt4, Bhmt, Ppid, Pot1b, Dbf4, Gls, Cnpy4, Amotl1, Stat3, Mtif2, Hprt1, Tspan4, Wac, Wasf1, Phc2, Mmd, Spag6, Nf1, Baz1a,
Fam98c, Nt5dc1, Pid1, Rab4a, Mageb3, Erlin1, Sh3gl3, Hsf2bp, Ptar1, Acss2, Ids, Fem1b, Tmem154, Lgals7, Myd88, Alg11, Atr, Dnajc14, Bpnt2, Blvra, Dnttip2, Casp6, Izumo2, Rsrc1, Stk16,
P3h4, Cd63, Cyb5b, BC049762, Ldoc1, Dstyk, Cbln1, Eif4h, Draxin, Ribc2, Gdf10, Man2a2, Upk3a, Supv3l1, Matn2, Bhlhe23, Acvr1, Tmem131l, Mfap5, Mosmo, Gdi1, Sgo1, Lxn, Lin7c, Adgb,
Rps18, Lrp4, Arhgef5, Fam167a, Cops4, Traf7, Prrt2, Trappc8, Nsun5, Sgip1, Mydgf, Eif2b3, Bola3, Dact3, Limd2, Ptrh2, Osbpl7, Atp12a, Spink10, Mfap2, Acin1, Cyfip1, Itgae, Gpc1, Nek8,
Pcdh11x, Ptprz1, Ints2, Zfp213, Pdk2, Sec23b, Cox4i1, Ipo5, Cygb, Fgfr1op2, Myo1h, Bmp8b, Xxylt1, Nup88, Gen1, Kbtbd13, Cand1, Sirt6, Mettl22, Nipal3, Tcf15, Nadk2, Mroh6, Bpifb3, Tmem259,
Nrg1, Fbxo33, Det1, Isca1, Tsnax, Iqck, Plxnb1, Cdipt, Mid1, Utp4, Tmem256, Vpreb1a, Slc75a1, Layn, Tmed10, Acad8, Thyn1, Rpl3, Ezr, Spa17, Nfrkb, Slc48a1, Slc6a17, Ak1, Opcml,
Tcof1, Wsb2, Ptger4, Apela, Lag3, Ptpn14, Rhobtb1, Sfrp2, H2bc1, Cdk19, Notum, Pcnp, Ypel1, Rpl27, Haus1, Trem1, Apex2, Dguok, Prkar1a, Prr14l, Cpe, Rtl4, Cfap58, Mmp16, Areg,
Zmym3, Atad3a, Tada1, Snx2, Gabra2, Cflar, Mei4, Hpn, Gart, Fuz, Hhipl1, 6330409D20Rik, Atp6ap1, Slf1, Nrros, Plekhh1, Bbip1, Plvap, Wfdc2, Tsks, Dnajc8, Derl3, Dhx35, Dhrs13, Arl5b,
Tom1l1, Capn7, Snrnp25, Traf3, Mmp9, Ccny, Lysmd2, Acsm3, Adgrv1, Mansc1, Ankrd52, Pnkd, Arid3a, Pip4p1, Snd1, Nr2c1, Gucd1, Gm15217, Resf1, Cdkn2aip, Cebpz, Vmac, Trim36, Dhrs4, Papss1,
Tmem121b, Pdcd10, Iqce, C2, Ppp2r2b, Arid4a, Tfeb, Vwa8, Cd37, Cpeb3, Nfs1, Gch1, Rbpj, Dpm1, Calr4, Ddx25, Ltv1, Henmt1, Mbnl1, Banf1, Cept1, Dusp22, Slc7a6, Ice2, Pum1,
Ccdc138, Aacs, Ttc14, Mrs2, Zfp507, Ctnnb1, Pdlim4, Scaf1, Arpp19, Hsd17b14, Zfp282, Rbm48, Ttc23, Mtpn, Ano10, Timm22, Fam219a, Cux2, Tsr1, Slc44a4, Col19a1, Smg7, Epc1, Pole2, Trim3,
Glp1r, Dtd1, Atp6v1e2, Ttll12, Rhoc, Nefh, Cep63, Arhgef2, Gpr83, Gpr68, Rps3, Ing1, Zfp276, Klhl22, Cmss1, Dgkq, Nebl, Zfp414, Fhl3, Dpy30, Traip, Hsd17b10, Dkk2, Nck2, Cptp
